Organism: Drosophila melanogaster
Source: Alliance of Genome Resources disease annotations
Evidence codes: IEA electronic annotation

Associated genes (1):
- chic (chickadee): implicated via orthology, IEA based on PFY1 (Sce)

Disease: amyotrophic lateral sclerosis type 18
An amyotrophic lateral sclerosis that has material basis in mutation in the PFN1 gene on chromosome 17.
Identifier: DOID:0060209
Synonyms: ALS18; amyotrophic lateral sclerosis 18; PFN1-RELATED CONDITION
Parent terms: is a amyotrophic lateral sclerosis
